RBMY1HP
Homo sapiens, miEAA, miRTarBase mature

microRNAs (2):
- hsa-miR-26b-5p
- hsa-miR-335-5p
